Organism: Homo sapiens
Source: Enrichr library Rummagene transcription factors
Set type: gene sets mined from supplementary tables of open-access papers
Resource: https://rummagene.com/

Genes (27):
- WT1 (WT1 transcription factor)
- VHL (von Hippel-Lindau tumor suppressor)
- ROS1 (ROS proto-oncogene 1, receptor tyrosine kinase)
- SS18 (SS18 subunit of BAF chromatin remodeling complex)
- TCL1A (TCL1 family AKT coactivator A)
- RUNX1 (RUNX family transcription factor 1)
- TET2 (tet methylcytosine dioxygenase 2)
- SUFU (SUFU negative regulator of hedgehog signaling)
- SYK (spleen associated tyrosine kinase)
- SMO (smoothened, frizzled class receptor)
- TFG (trafficking from ER to golgi regulator)
- TP53 (tumor protein p53)
- STK11 (serine/threonine kinase 11)
- RET (ret proto-oncogene)
- WRN (WRN RecQ like helicase)
- TPR (translocated promoter region, nuclear basket protein)
- TCF3 (transcription factor 3)
- SOCS1 (suppressor of cytokine signaling 1)
- SMARCB1 (SWI/SNF related BAF chromatin remodeling complex subunit B1)
- SMARCA4 (SWI/SNF related BAF chromatin remodeling complex subunit ATPase 4)
- TSC2 (TSC complex subunit 2)
- TLX1 (T cell leukemia homeobox 1)
- TNFAIP3 (TNF alpha induced protein 3)
- TSC1 (TSC complex subunit 1)
- SDHD (succinate dehydrogenase complex subunit D)
- SUZ12 (SUZ12 polycomb repressive complex 2 subunit)
- SDHB (succinate dehydrogenase complex iron sulfur subunit B)

Gene set: PMC6622537-pone.0219774.s003.docx-0-REL REL
Study: PMC6622537
